RANGAP1
Homo sapiens, miEAA, NPInter mature

microRNAs (11):
hsa-miR-18a-3p hsa-miR-4292 hsa-miR-30c-2-3p hsa-miR-432-3p hsa-miR-1193 hsa-miR-30c-1-3p hsa-miR-31-5p hsa-miR-4286 hsa-miR-331-3p hsa-miR-3188 hsa-miR-1972
